# LIMS1

Organism: Homo sapiens
Source: miEAA, miRTarBase mature

microRNAs (64):
- hsa-miR-892a
- hsa-miR-1247-3p
- hsa-miR-3135b
- hsa-miR-619-3p
- hsa-miR-4477a
- hsa-miR-4774-5p
- hsa-miR-504-3p
- hsa-miR-1-3p
- hsa-miR-4279
- hsa-miR-590-3p
- hsa-miR-5001-3p
- hsa-miR-29a-3p
- hsa-miR-29c-3p
- hsa-miR-5693
- hsa-miR-6741-3p
- hsa-miR-6778-3p
- hsa-miR-129-5p
- hsa-miR-1304-3p
- hsa-miR-23a-5p
- hsa-miR-7851-3p
- hsa-miR-192-5p
- hsa-miR-5698
- hsa-miR-1307-3p
- hsa-miR-23b-5p
- hsa-miR-4503
- hsa-miR-340-5p
- hsa-miR-143-5p
- hsa-miR-3680-3p
- hsa-miR-221-3p
- hsa-miR-3606-3p
- hsa-miR-30d-5p
- hsa-miR-557
- hsa-miR-6836-3p
- hsa-miR-6829-3p
- hsa-miR-6499-3p
- hsa-miR-6791-3p
- hsa-miR-4318
- hsa-miR-4693-5p
- hsa-miR-4430
- hsa-miR-4284
- hsa-miR-505-3p
- hsa-miR-513c-3p
- hsa-miR-3652
- hsa-miR-6796-3p
- hsa-miR-4777-3p
- hsa-miR-24-3p
- hsa-miR-1226-3p
- hsa-miR-18a-3p
- hsa-miR-4638-5p
- hsa-miR-507
- hsa-miR-4729
- hsa-miR-6792-5p
- hsa-miR-8057
- hsa-miR-122-5p
- hsa-miR-421
- hsa-miR-6890-3p
- hsa-miR-29b-3p
- hsa-miR-6507-5p
- hsa-miR-3194-3p
- hsa-miR-450b-5p
- hsa-miR-2276-3p
- hsa-miR-513a-3p
- hsa-miR-215-5p
- hsa-miR-744-5p
